Organism: Homo sapiens
Source: MSigDB 2026.2.Hs, Reactome pathways

Members (15):
- FASTKD2 (FASTK mitochondrial RNA regulator 2)
- MRM1 (mitochondrial rRNA methyltransferase 1)
- MRM2 (mitochondrial rRNA methyltransferase 2)
- MRM3 (mitochondrial rRNA methyltransferase 3)
- MT-RNR1 (mitochondrially encoded 12S RNA)
- MT-RNR2 (mitochondrially encoded 16S RNA)
- MTERF3 (mitochondrial transcription termination factor 3)
- MTERF4 (mitochondrial transcription termination factor 4)
- NGRN (neugrin, neurite outgrowth associated)
- NSUN4 (NOP2/Sun RNA methyltransferase 4)
- RCC1L (RCC1 like)
- RPUSD3 (RNA pseudouridine synthase D3)
- RPUSD4 (RNA pseudouridine synthase D4)
- TFB1M (transcription factor B1, mitochondrial)
- TRUB2 (TruB pseudouridine synthase family member 2)

Set: REACTOME_RRNA_MODIFICATION_IN_THE_MITOCHONDRION
rRNA modification in the mitochondrion
Exact source: R-HSA-6793080
